GO term: acyl-CoA dehydrogenase activity
Species: Gallus gallus
Database: Gene Ontology annotations
Description: Catalysis of the reaction: a 2,3-saturated acyl-CoA + H+ oxidized [electron-transfer flavoprotein] = a (2E)-enoyl-CoA + reduced [electron-transfer flavoprotein].
Identifier: GO:0003995
Synonyms: acyl CoA dehydrogenase activity; acyl coenzyme A dehydrogenase activity; acyl-CoA reductase activity
Parent terms: is a oxidoreductase activity, acting on the CH-CH group of donors, with a flavin as acceptor
Child terms with annotated genes: glutaryl-CoA dehydrogenase activity (1); long-chain fatty acyl-CoA dehydrogenase activity (4); short-chain fatty acyl-CoA dehydrogenase activity (4); very-long-chain fatty acyl-CoA dehydrogenase activity (3); medium-chain fatty acyl-CoA dehydrogenase activity (6)
Aspect: molecular function
Evidence codes: IBA biological aspect of ancestor; IEA electronic annotation; ISS sequence or structural similarity

Genes annotated directly (6):
- LOC420562 (probable acyl coa dehydrogenase 6-like): enables, IEA; IBA
- ACADSB (acyl-CoA dehydrogenase, short/branched chain): enables, IEA; IBA
- LOC417013 (putative acyl-CoA dehydrogenase AidB-like): enables, IBA
- A0A8V0Z9H7: enables, IBA; IEA
- ACAD9 (acyl-CoA dehydrogenase family member 9): enables, IEA; IBA
- ACAD11 (acyl-CoA dehydrogenase family member 11): enables, ISS; IBA

Genes annotated directly: enables, IEA (7):
A0A8V0XAT8 ACAD8 ACADL ACADS GCDH IVD LOC121108947
